Relations of Homo sapiens ZFPM1 in curated interaction databases, through Pathway Commons

ZFPM1 interacts with CTBP2 (BioGRID/HPRD) [PMID 9724649, 21988832]; DDX39A (BioGRID) [PMID 32393512]; DEFA6 (IntAct/BioGRID) [PMID 28514442, 33961781]; ERP44 (IntAct/BioGRID) [PMID 28514442, 33961781]; GATA1 (IntAct/DIP/BioGRID/HPRD) [PMID 9230307, 19513100]; GATA2 (IntAct/BioGRID/HPRD) [PMID 12483298, 28514442, 33961781]; GATA4 (BioGRID) [PMID 35182466]; GIPC1 (HPRD) [PMID 15231747]; GSK3B (IntAct/BioGRID) [PMID 21988832]; MTA1 (BioGRID) [PMID 21047798]; RBBP4 (IntAct/BioGRID) [PMID 21047798, 33961781]; TOP3B (BioGRID/HPRD) [PMID 15231747, 35748872]; TRIM21 (BioGRID) [PMID 17118455].